PMC9704770-NIHMS1821579-supplement-Table S8.xlsx-CD8aa Conserved genes-Conserved Genes Between Human And Pig ZNF683 CD8αα T Cells Cluster 13 In Figure 4A ZNF683
Homo sapiens, Enrichr library Rummagene transcription factors

Study: PMC9704770
Set type: gene sets mined from supplementary tables of open-access papers
Resource: https://rummagene.com/

Genes (217):
ACOT9 ACTN4 ADGRE2 ADGRE5 ALOX5AP ANXA6 AP2A2 APMAP ARHGAP25 ARHGAP4 ARHGAP9 ARL6IP5 ARPC1B ARPC5L ATP8A1 B2M BCAP31 BIN1 BTG1 CALHM2 CAP1 CAPG CAST CBLB CCDC85B
CD244 CD44 CD48 CD53 CD63 CD96 CDC42SE1 CDK2AP2 CFLAR CIB1 CISD3 CLDND1 CLIP1 CMC1 CRTAM CRTC3 CSNK1G2 CST7 CTSC CTSW CXCR3 CXCR6 CXXC5 CYBA CYTH4
CYTIP DCXR DDX60 DENND2D DHRS1 DUSP1 DUSP22 EHD1 EIF2AK2 EOMES EPSTI1 FBXL15 FCER1G FGD3 FGR FLNA FOS FYN GBP1 GBP2 GBP3 GIMAP4 GLIPR1 GLIPR2 GPR171
GSTK1 GZMB GZMH GZMK HMOX2 ID2 IFI44L IFIT1 IFIT1B IFITM2 IFITM3 IL10RA IL7R ILK INPP5B INPP5D IRF1 IRF2BP2 ISG15 ITGA1 ITGB1 ITGB2 ITGB7 JAK1 JAML
KDM2A KLF2 KLF6 KLRB1 KRTCAP2 LAT2 LIMD2 LITAF LY9 MATK MIF MRPS26 MSN MT-ND3 MT-ND4 MT-ND4L NFATC2 NKG7 NLRC5 OSTF1 P4HB PARP14 PDIA3 PIK3IP1 PIK3R1
PLSCR1 PPP1R18 PRDX4 PREX1 PRF1 PSMB8 PSMB9 PSME1 PSME2 PSTPIP1 PTPN18 PTPN22 PTPN4 PTPN6 PTPRE RAB3GAP1 RABGAP1L RAP1B RAP1BL RASSF1 REL RGS1 RGS19 RGS3 RNF125
RNH1 RORA RPS25 RPS3 RPS6KA1 RPS6KA3 RUNX3 S100A10 S100A11 S100A4 S100A6 SAMHD1 SAT1 SCML4 SEMA4D SH2D2A SH3BGRL3 SHISA5 SKAP2 SLC44A2 SLC4A7 SLC75A1 SLF1 SNX10 SPHK2
SPINT2 SPRY2 SRGN SRI STARD7 STAT1 STAT4 STK17B SUN2 TAP1 TBC1D10C TGFB1 TGFBR2 TLN1 TMEM223 TMEM9B TNFRSF1B TNFSF12 TNFSF12-TNFSF13 TNIP1 TPM4 TPST2 TRPV2 TSC22D3 TSPO
TXK TYROBP UBAC2 UBE2L6 USP18 USP41P VASP VIM VMP1 XCL1 XCL2 XPC ZBTB25 ZBTB38 ZFP36L2 ZNF683 ZYX
